Gene list: cytochrome-b5 reductase activity, acting on nad(p)h
Species: Homo sapiens
Database: Harmonizome dataset GO Molecular Function Annotations 2015
Link: http://amigo.geneontology.org/amigo/term/GO:0004128
Set type: molecular function

Genes (7):
- CYB5R1 (cytochrome b5 reductase 1)
- CYB5R2 (cytochrome b5 reductase 2)
- CYB5R3 (cytochrome b5 reductase 3)
- CYB5R4 (cytochrome b5 reductase 4)
- CYB5R5 (cytochrome b5 reductase 5 (putative))
- NQO1 (NAD(P)H quinone dehydrogenase 1)
- POR (cytochrome p450 oxidoreductase)
